Organism: Danio rerio
Source: ZFIN single-gene phenotypes, by affected structure or process
Aspect: zebrafish anatomy

Genes whose perturbation gives this phenotype (16):
- arhgef11 (Rho guanine nucleotide exchange factor 11): (increased amount) WT + MO1-arhgef11 ZDB-PUB-070212-15; (increased amount) WT + MO2-arhgef11 ZDB-PUB-070212-15
- ca10a (carbonic anhydrase 10 (inactive)a): (absent) AB/TL + MO1-ca10a ZDB-PUB-150729-2
- ca10b (carbonic anhydrase 10 (inactive)b): (absent) AB/TL + MO2-ca10b ZDB-PUB-150729-2
- cep131 (centrosomal protein 131): (has extra parts of type otolith) WT + MO1-cep131 ZDB-PUB-090310-1
- cep70 (centrosomal protein 70): (has extra parts of type otolith) WT + MO1-cep70 ZDB-PUB-090310-1
- fgf8a (fibroblast growth factor 8a): (has fewer parts of type otolith) fgf8a<ti282a/ti282a> ZDB-PUB-970210-15
- oc90 (otoconin 90): (altered number of otolith) WT + MO1-oc90 ZDB-PUB-071125-3; (has fewer parts of type otolith) s356tTg + MO1-oc90 ZDB-PUB-071125-3
- pou5f3 (POU domain, class 5, transcription factor 3): (has fewer parts of type otolith) pou5f3<hi349Tg/hi349Tg> ZDB-PUB-020521-9
- rhoab (ras homolog gene family, member Ab): (has fewer parts of type otolith) WT + MO1-rhoab ZDB-PUB-050718-9
- rpl28 (ribosomal protein L28): (decreased size) AB + MO1-rpl28 ZDB-PUB-061229-22; (deformed) AB + MO1-rpl28 ZDB-PUB-061229-22
- rpl35 (ribosomal protein L35): (deformed) AB + MO1-rpl35 ZDB-PUB-061229-22
- rplp2b (ribosomal protein, large P2b): (decreased size) AB + MO1-rplp2b ZDB-PUB-061229-22
- rps19 (ribosomal protein S19): (decreased size) AB + MO1-rps19 ZDB-PUB-061229-22
- sema3e (sema domain, immunoglobulin domain (Ig), short basic domain, secreted, (semaphorin) 3E): (altered number of otolith) WT + MO3-sema3e ZDB-PUB-190830-17
- sox10 (SRY-box transcription factor 10): (decreased size) sox10<tw2/tw2> ZDB-PUB-970210-20; (decreased size) sox10<tw11/tw11> ZDB-PUB-970210-20; (decreased size) WT + MO2-sox10 ZDB-PUB-020108-1
- sparc (secreted protein, acidic, cysteine-rich (osteonectin)): (has extra parts of type otolith) WT + MO4-sparc ZDB-PUB-080915-19; (lacks parts or has fewer parts of type otolith) WT + MO4-sparc ZDB-PUB-080915-19

Further genes annotated to more specific terms (264):
dlx3b nme5 cfap298 marcksl1b mif npc1 mns1 lit nin msrb3 zmynd10 wwc1 eya1 atp6v1b2a ak9 rsph4a si:ch211-212d10.1 npc2.1 cep41 kif14 bch pcsk7 unm_tn218d unm_m234 rbm24a
ncoa3 prdm1a camk2g1 smo mir194a tbx2b lepr lmx1bb kars1 supt6h tekt1 grhl2b emp ttc9c ttc39c otop1 mustn1a lepa clic5b ambra1b dhx38 cfap53 pgu fll abcb6a
tecta unm_m690 sbno2a unm_m562 foxi1 kif15 cep120 sed kcnip1a hnf1ba cfap20dc unm_m431 myo6a hes4 daw1 ttc36 cntrob rerea lrp5 nek1 pcgf1 mko unm_m539 disp1 unm_m720
rpe unm_m554 ext2 ptpn11a tp53bp2b rgs18 unm_m428 dla pes1 unm_m96 glula wars1 tekt3 gnptab sah frk unm_m548 col11a1a tan phf8 sub dad crocc2 drc4 unm_m490
hsd vangl2 slc12a8 mib1 wup rpl11 gpr22a dnaaf3 ak5 ptena cops5 kcnb1 get1 hek dnaaf1 otogl drc2 ofd1 znf703 dynlt2b dcdc2b men unm_tc323a dnaaf11 znk
vdrb cldnj arhgef18b dzip1 pno tectb roo orc1 nob unm_m183 ctsd psmd3 mafba unm_m675 unm_m219 fgf3 ripor2 wnt5b cdc14b pkt nphp4 prps1a hmx2 unm_tg254c cyb5d1
kcng4b miz slbp slc44a4 puz cep290 esrrga si:dkey-26i13.8 grhl1 cldn7a unm_m150 kics2 unm_te262e spok dzip1l esrrgb nfe2 pax5 unm_m269 hdac1 eps unm_tg225 otomp mnl atp6v1e1b
foxj1b tmc5 cod mcp1 plcxd2 gjb8 sox2 fxn nop56 obscnb unm_m471 bbs2 lrrc23 ces3 lect2.1 ttc4 unm_m251 blc ter sll cldn7b bmp1a cfap161 emx2 cnga2a
spa17 trmu unm_m198 coch cfdp1 atp1b2b bbs9 cep20 pi4kb stw unm_to275b dnai4 clic6 tubb4bb atp1a1a.1 ambra1a pax2a sbno1 hos sec61a1a unm_m392 unm_th279c peb unm_th276 si:dkey-165a24.9
hmx3a kei stm fosab unm_m389 mir15a-1 pgk1 atg5 slc26a2 cdh11 gfi1ab tgfb1a prps1b unm_tu242d dynlt5 nherf1a stxbp3 wei alkbh3 malat1 gcm2 magi3b cp raf1a col11a1b
s1pr2 mir18a epcam unm_tf234 cldn3c unm_tu274a odad4 otog rsph3 chd7 dnaaf6 clx iqce atp2b1a

Phenotype: otolith organ
Cavitated compound organ that is a fluid filed chamber with  a maculae on one surface and associated otolith tethered to the maculae.
Identifier: ZFA:0000559
Synonyms: otolith organs
Parent terms: is a anatomical entity; is a cavitated compound organ; part of inner ear
Child terms with annotated genes: lagena (3); saccule (42); utricle (44); otolith (256)
